SA node cell to atrial cardiac muscle cell communication
Mus musculus, Gene Ontology annotations

The process that mediates interactions between an SA node cardiomyocyte and its surroundings that contributes to the process of the SA node cardiomyocyte communicating with an atrial cardiomyocyte in cardiac conduction. Encompasses interactions such as signaling or attachment between one cell and another cell, between a cell and an extracellular matrix, or between a cell and any other aspect of its environment.

Identifier: GO:0086070
Synonyms: SA node cardiac muscle cell to atrial cardiac muscle cell communication; SA node cardiomyocyte to atrial cardiomyocyte communication; SAN cardiomyocyte to atrial cardiomyocyte communication; sinoatrial node cardiomyocyte to atrial cardiomyocyte communication
Parent terms: is a cell communication involved in cardiac conduction
Child terms with annotated genes: SA node cell to atrial cardiac muscle cell signaling (7)
Aspect: biological process
Evidence codes: IMP mutant phenotype; ISO sequence orthology

Genes annotated directly (1):
- Ank2 (ankyrin 2, brain): involved in, IMP PMID:18832177; ISO

Further genes annotated to more specific terms (6):
- Cacna1d (calcium channel, voltage-dependent, L type, alpha 1D subunit)
- Gja5 (gap junction protein, alpha 5)
- Hcn4 (hyperpolarization-activated, cyclic nucleotide-gated K+ 4)
- Kcna5 (potassium voltage-gated channel, shaker-related subfamily, member 5)
- Scn3b (sodium channel, voltage-gated, type III, beta)
- Scn5a (sodium channel, voltage-gated, type V, alpha)
